tRNA 5'-leader removal
Candida parapsilosis CDC317, Gene Ontology annotations

Generation of the mature 5'-end of the tRNA, usually via an endonucleolytic cleavage by RNase P.

Identifier: GO:0001682
Synonyms: tRNA 5' leader removal
Parent terms: is a tRNA 5'-end processing
Aspect: biological process
Evidence codes: IEA electronic annotation

Genes annotated directly: acts upstream of or within, IEA (4):
- CPAR2_103500 (RNA-binding protein)
- CPAR2_402600 (ribonuclease P/MRP protein subunit)
- CPAR2_802420 (ribonuclease P/MRP protein subunit)
- POP4 (RNase P/RNase MRP complex subunit)
